Organism: Homo sapiens
Source: miEAA, miRTarBase mature

microRNAs (2):
hsa-miR-133a-3p, hsa-miR-18a-5p

microRNA set: FAM120C
